Phenotype: viable swollen vacuolated spheroid vegetative cell
Species: Schizosaccharomyces pombe
Database: PomBase single-locus phenotype annotations
Description: A cell morphology phenotype observed in the vegetative growth phase of the life cycle in which a cell is viable, is shaped in the form of a spheroid, has a larger volume than normal, and in which vacuoles are more visible (usually by microscopy) than normal. In a swollen cell, both length and diameter may be greater than normal, although the cell is only considered elongated if the length:diameter ratio is also greater than normal.
Identifier: FYPO:0003448
Synonyms: viable enlarged volume vacuolated spheroid vegetative cell; viable swollen rounded vacuolated vegetative cell; viable swollen vacuolated spheroid cell during vegetative growth
Parent terms: is a abnormal subcellular component during vegetative growth; is a viable swollen spheroid vegetative cell

Genes whose perturbation gives this phenotype (1):
- srp54 (RNA-binding signal recognition particle subunit Srp54): srp54-R194A,H195A (amino_acid_mutation, Not assayed or wild type, microscopy) PMID:10079327; srp54-R194L (amino_acid_mutation, Not assayed or wild type, microscopy) PMID:7969124; srp54-T248N (amino_acid_mutation, Not assayed or wild type, microscopy) PMID:7969124
